Organism: Mus musculus
Source: MSigDB 2026.2.Mm, Mammalian Phenotype Ontology

Members (7):
Foxn1, Foxq1, Krt71, Dsg4, Tmem79, Tgm3, Egfr

Gene list: MP_ABNORMAL_HAIR_CORTEX_MORPHOLOGY
any structural anomaly in the spindle shaped cells of the hair shaft that contains keratin fibrils and matrix
Exact source: MP:0003811
